Organism: Schizosaccharomyces pombe
Source: Gene Ontology annotations
Aspect: biological process
Evidence codes: IBA biological aspect of ancestor; IEA electronic annotation

Genes annotated directly (3):
- lam2 (guanyl-nucleotide exchange factor Lam2): involved in, IEA
- sea2 (SEACAT complex subunit Sea2): involved in, IEA
- sec13 (GATOR2-SEACAT complex/COPII-coated vesicle component/nuclear pore outer ring WD repeat protein Sec13): involved in, IBA

Further genes annotated to more specific terms (13):
- bhd1 (folliculin bhd1)
- fnp1 (folliculin complex subunit fnp1)
- gtr1 (Gtr1/RagA G protein Gtr1)
- gtr2 (RagC/D GTPase Gtr2)
- pib2 (zf-FYVE type zinc finger protein and glutamine sensor Pib2)
- rgp1 (protein sat1)
- rhb1 (Rheb GTPase Rhb1)
- ric1 (Rab-specific(Ryh1/Ypt6) Ric1-Rgp1 guanyl-nucleotide exchange factor subunit Ric1/Sat4)
- ryh1 (Rab family GTPase Ryh1)
- sea3 (SEA complex subunit Sea3)
- sea4 (GATOR2-SEACAT complex ubiquitin-protein ligase E3 subunit Sea4)
- seh1 (GATOR2-SEACAT complex WD repeat subunit Seh1)
- vam6 (guanyl-nucleotide exchange factor Vam6)

GO term: positive regulation of TOR signaling
Any process that activates or increases the frequency, rate or extent of TOR signaling.
Identifier: GO:0032008
Synonyms: positive regulation of target of rapamycin signaling pathway; positive regulation of target of rapamycin signalling pathway; positive regulation of TOR signaling pathway; positive regulation of TOR signalling pathway; up regulation of TOR signaling pathway; up-regulation of TOR signaling pathway
Parent terms: is a regulation of TOR signaling; is a positive regulation of intracellular signal transduction
Regulates: positively regulates TOR signaling
Child terms with annotated genes: positive regulation of TORC1 signaling (13); positive regulation of TORC2 signaling (3)
